Organism: Caenorhabditis elegans
Source: WormBase anatomy annotations

Genes expressed here (22):
- ced-10 (Ras-related protein ced-10): WBPaper00005004
- cnd-1 (Neurogenic differentiation factor 1): WBPaper00059932 | enriched, WBPaper00061340
- coq-8 (Atypical kinase coq-8, mitochondrial): WBPaper00027036
- dkf-1 (Serine/threonine-protein kinase dkf-1): WBPaper00027322
- dop-3 (Dopamine receptor 3): WBPaper00060815
- efn-2 (Ephrin RBD domain-containing protein): WBPaper00044067
- egl-5 (Homeobox protein egl-5): WBPaper00060123; WBPaper00062521
- flp-13 (SPSAVPLIRF-amide): WBPaper00060815 | enriched, WBPaper00061340
- flp-3 (TPLGTMRF-amide): WBPaper00060815
- ina-1 (Integrin alpha ina-1): WBPaper00057276
- kin-20 (Casein kinase I isoform delta): WBPaper00059048
- lev-8 (AcetylCholine Receptor): WBPaper00025035
- lin-39 (Homeobox protein lin-39): WBPaper00060123; WBPaper00062521 | enriched, WBPaper00061340
- lin-41 (Protein lin-41): WBPaper00061922
- mab-5 (Homeobox protein mab-5): WBPaper00060123; WBPaper00062521 | enriched, WBPaper00061340
- nmgp-1 (Neuronal Membrane GlycoProtein): WBPaper00062210
- npr-1 (Neuropeptide receptor npr-1): WBPaper00005157
- sng-1 (Synaptogyrin homolog 1): WBPaper00039786
- unc-25 (Glutamate decarboxylase;Glutamate decarboxylase 1): WBPaper00003350; WBPaper00003619; WBPaper00050266; 2 more | enriched, WBPaper00061340; WBPaper00061651
- unc-30 (Homeobox domain-containing protein;Homeobox protein unc-30): WBPaper00060123 | enriched, WBPaper00061340; WBPaper00061651
- unc-46 (Lysosome-associated membrane glycoprotein 5): WBPaper00050266; WBPaper00060815 | enriched, WBPaper00061340; WBPaper00061651
- unc-47 (Vesicular GABA transporter): WBPaper00002911; WBPaper00003619; WBPaper00050266 | enriched, WBPaper00061340; WBPaper00061651

Genes expressed here: WBPaper00060123 (15):
- ceh-88 (Homeobox domain-containing protein)
- ceh-20 (Homeobox protein ceh-20)
- ceh-58 (Homeobox domain-containing protein)
- nsy-7 (Transcription factor nsy-7)
- ceh-18 (Homeobox protein ceh-18;POU domain protein)
- ceh-38 (Homeobox protein ceh-38;One cut domain family member)
- ceh-100 (Homeobox domain-containing protein)
- ceh-41 (Homeobox domain-containing protein)
- irx-1 (Putative iroquois-class homeodomain protein irx-1)
- ceh-39 (Homeobox protein ceh-39)
- ceh-82 (Homeobox domain-containing protein)
- ceh-21 (Homeobox protein ceh-21)
- ceh-30 (Homeobox protein ceh-30)
- ceh-89 (Homeodomain-only protein)
- ceh-74 (Homeobox domain-containing protein)

Genes expressed here: WBPaper00060123 | enriched, WBPaper00061340 (5):
ceh-44, ceh-48, dve-1, unc-62, zag-1

Genes expressed here: enriched, WBPaper00061340 (260):
cam-1, acr-12, lfi-1, sro-1, tba-1, ces-1, asp-4, casy-1, F15G9.1, uev-1, nssp-84, F43G6.4, Y32H12A.1, cdka-1, Y55B1AR.2, C35E7.4, Y17D7C.6, ncam-1, appg-2, F26F12.8, cpi-2, VM106R.1, bkip-1, Y73F8A.5, cwn-1,
acr-14, F31D4.8, rgs-2, aat-8, hlh-32, ZK131.11, fbxb-43, hlh-17, F52G3.1, syd-1, ras-1, cdh-4, dnj-16, C27D6.3, C56G2.4, jnk-1, F22B8.7, msa-1, hpo-36, nlr-1, ugt-50, unc-69, ric-19, plx-2, atf-2,
C11H1.7, fbxc-48, mps-2, T04F8.9, unc-71, jip-1, C05D10.4, madd-2, ZK1010.10, sad-1, ceh-16, F45E1.1, M03E7.1, lim-6, ppk-2, F07A5.4, unc-104, Y57G11C.22, C56E6.2, R02F2.1, ric-4, ccdc-149, F47E1.4, Y47D9A.1, cln-3.3,
C44C10.5, C42D4.18, mom-5, mig-14, molo-1, unc-24, lbp-1, ric-3, phac-1, lev-1, B0273.1, snf-11, F11E6.10, nssp-57, iglr-3, his-41, fmi-1, twk-30, npr-34, gpr-158, nrsn-1, rpm-1, nmtn-1, K08E7.6, sto-2,
T27E4.1, F41C3.7, T04B8.1, Y54E10BL.3, lev-10, mkk-4, cysl-1, ZC449.8, nssp-60, W05H12.1, K09F6.13, lin-1, W08A12.3, sbt-1, syd-9, ZC443.3, ehs-1, spig-12, fbxa-157, T25F10.3, srh-125, far-1, hbl-1, ptp-3, T28D9.1,
K05B2.2, H37A05.4, ZK287.1, goa-1, C26D10.6, Y54G2A.26, mfsd-6, F26F12.3, calf-1, Y92H12BM.1, flwr-1, elt-1, svop-1, rig-6, ZC21.10, twk-23, hmg-11, snt-1, Y39B6A.7, hil-1, R11G1.7, ben-1, gpc-2, pxn-1, max-1,
F52B10.3, lat-1, C29H12.6, twk-7, C49C3.8, unc-16, aex-3, F21A9.2, F53C3.4, unc-40, Y34D9A.8, cla-1, srh-271, C09F5.3, unc-1, M03F4.6, unc-3, attf-4, ptrg-1, ZK1067.4, mec-7, T25D10.4, sulp-8, lbp-3, unc-6,
C03A3.1, ttyh-1, T10B5.4, bar-1, R04B3.2, hot-9, C14A11.6, alr-1, cmd-1, sdn-1, far-2, ptr-20, R10E12.2, W01C8.5, B0034.1, dma-1, Y51H4A.1, mig-1, fbxa-152, F39B2.3, abu-4, egl-21, rab-3, pdxk-1, ceh-13,
ZC434.3, C13F10.1, nssp-58, tbc-18, gsa-1, fozi-1, tlp-1, syg-1, magu-3, unc-41, F38B6.6, T24D5.2, snn-1, clip-1, K01A2.4, cwn-2, wrk-1, sue-1, strl-1, C14B4.2, rpy-1, srw-73, ppm-1.H, Y67H2A.10, F35E2.2,
prkl-1, dsh-1, lmn-1, sru-24, jkk-1, cccp-1, rabi-1, tsp-20, B0286.1, zmp-5, fbxa-167, F11A10.5, glr-5, R05G6.10, oac-32, F08F3.1, R74.8, unc-80, hinf-1, tbc-7, vab-23, frpr-6, Y37F4.7, acr-9, pod-1,
inpp-1, Y116F11A.6, F10E7.9, cpg-8, sod-5, Y47A7.2, unc-14, skpo-1, Y37E11AL.1, ZC8.6

Genes expressed here: enriched, WBPaper00061340; WBPaper00061651 (27):
- pfn-1 (Profilin-1)
- ilys-4 (lysozyme)
- tsp-7 (Tetraspanin)
- ttr-39 (Transthyretin-like family protein)
- unc-115 (Actin-binding lim zn-finger protein limatin involved in axon guidance)
- T20B3.14 (Neuropeptide-Like Protein)
- tpan-1 (Antitoxin)
- Y64G10A.7 (Multiple epidermal growth factor-like domains protein 6)
- chdp-1 (Calponin homology domain-containing protein)
- cle-1 (Collagen alpha-1(XVIII) chain;Endostatin domain-containing protein;Fibronectin type-III domain-containing protein)
- twk-46 (Two pore potassium channel protein sup-9)
- nssp-12 (Neuropeptide-Like Protein)
- H14E04.3 (Bestrophin homolog)
- ZK54.3 (MFS transporter)
- flp-15 (FMRF-Like Peptide)
- F28E10.1 (BZIP_Maf domain-containing protein;Flocculation protein FLO11-like;IF rod domain-containing protein;Muscle M-line assembly protein unc-89;Titin;Titin-like;Transposase)
- oig-1 (Immunoglobulin domain-containing protein oig-1)
- glna-3 (Putative glutaminase 3)
- madd-4 (Protein madd-4)
- C06E7.2 (uncharacterized protein)
- lntl-1 (LIN-24 (Twenty-four) Like)
- D1079.1 (G_PROTEIN_RECEP_F1_2 domain-containing protein)
- rilp-1 (RILP-like protein 1)
- unc-18 (Acetylcholine regulator unc-18)
- mab-9 (T-box protein 12)
- nssp-19 (Neuropeptide-Like Protein)
- unc-76 (MitMem_reg domain-containing protein;UNC-76)

Genes expressed here: enriched, WBPaper00061651 (43):
pck-1, eat-6, mua-3, snb-1, W07E11.1, nac-3, Y43F8B.2, Y67D8C.9, M04F3.4, F14B8.5, zip-2, twk-43, cebp-1, F46A8.13, T13A10.2, T05H10.1, unc-70, tent-5, ubq-1, F54E12.2, Y53F4B.45, smvt-1, ZK121.2, ctc-3, C46C2.2,
nlp-15, kcc-2, hsp-70, rskn-1, nssp-7, ctc-2, F58F9.1, ida-1, E04F6.10, ears-1, nlp-78, aat-3, R05D7.3, F21D12.3, Y54E2A.10, spi-4, ZK380.6, cah-2

Structure: DD6
Ventral cord motor neurons, reciprocal inhibitors, chnage synaptic pattern during postembryonic development
Identifier: WBbt:0004824
Parent terms: is a DD neuron; is a preanal ganglion neuron
